# Isoflavone

Organism: Homo sapiens
Source: DSigDB
Evidence: text mining of abstracts

Genes named with it (85):
- PARP2 (poly(ADP-ribose) polymerase 2): PMID 24355881, 22926545, 20138837, 19813266, 21749310
- EPHB2 (EPH receptor B2): PMID 23843790, 23415872, 24573253, 18955325, 21415528, 22931352
- GPX1 (glutathione peroxidase 1): PMID 24600575, 21302327, 20555369, 22278629, 23017573, 21883496
- CYGB (cytoglobin): PMID 21062474, 23330931, 24705463, 20825053, 22112954, 22148909
- DHFR (dihydrofolate reductase): PMID 24352018, 24013029, 21677151, 21964292, 21964292, 24669186
- OPTN (optineurin): PMID 22430842, 21056929, 23587398, 20822177, 21576242, 22399524
- MID1 (midline 1): PMID 22858193, 21328465, 22397994, 23533501, 22951392
- PRG4 (proteoglycan 4): PMID 21314363, 21314363, 24793811, 24793811, 19962299
- CDT1 (chromatin licensing and DNA replication factor 1): PMID 24200780, 23075937, 23344026, 24090809, 24090809, 21833626
- TLR4 (toll like receptor 4): PMID 21515354, 23277536, 24491678, 24491678, 24491678, 23949608
- KDR (kinase insert domain receptor): PMID 19924815, 21830125, 21254785, 23456363, 22814678
- VEGFA (vascular endothelial growth factor A): PMID 23321163, 21671856, 21830125, 23456363, 24793811, 22814678
- PTK2B (protein tyrosine kinase 2 beta): PMID 23272911, 22278629, 20554919, 22791369, 24795772
- VCAM1 (vascular cell adhesion molecule 1): PMID 23945405, 23945405, 21332402, 21332402, 22066752, 20187999
- ICAM1 (intercellular adhesion molecule 1): PMID 22066752, 22855915, 23291378, 22125674, 20016245, 20016245
- IGFBP1 (insulin like growth factor binding protein 1): PMID 20576422, 22113864, 22440466, 21467133, 23075937, 23369600
- RNASEH2A (ribonuclease H2 subunit A): PMID 21781119, 20444693, 22968785, 23948065, 22914566, 22387535
- NFKB1 (nuclear factor kappa B subunit 1): PMID 20309614, 20124483, 19573959, 22407817, 20016245, 22001128
- PCNA (proliferating cell nuclear antigen): PMID 21614173, 23288143, 23334239, 21161820, 21749310
- NFKB2 (nuclear factor kappa B subunit 2): PMID 23391445, 23300870, 20016245, 20404023, 20404023, 22922276
- ABCG2 (ATP binding cassette subfamily G member 2 (JR blood group)): PMID 24200780, 20607366, 20607366, 24573253, 23097198, 20460823
- PGR (progesterone receptor): PMID 20956506, 20357267, 22811025, 19860847, 22907507, 20571498
- SREBF1 (sterol regulatory element binding transcription factor 1): PMID 24352018, 24352018, 21624329, 20920566, 21039998, 24520358
- SLC7A1 (solute carrier family 7 member 1): PMID 24600575, 21302327, 21614173, 21861359, 23430716, 20673057
- CBX8 (chromobox 8): PMID 20309614, 23417033, 22021684, 18818108, 22065906
- SLC26A1 (solute carrier family 26 member 1): PMID 20603200, 21781119, 21781119, 21916897, 21167702, 24260155
- ISYNA1 (inositol-3-phosphate synthase 1): PMID 21332402, 22819564, 21671066, 22133809, 19948157, 21147093
- EGFR (epidermal growth factor receptor): PMID 20107864, 23406355, 21603581, 24585454, 21305347, 20085748
- BTF3P11 (basic transcription factor 3 pseudogene 11): PMID 22024564, 22858193, 23643520, 23781510, 24854571, 22777826
- BBS9 (Bardet-Biedl syndrome 9): PMID 22298760, 20416072, 20580512, 24282927, 20149762, 20817190
- IRS4 (insulin receptor substrate 4): PMID 19775880, 19775880, 23763311, 23190749, 22901685, 22901685
- EIF4A1 (eukaryotic translation initiation factor 4A1): PMID 20517637, 20517637, 20177775, 23095751, 23095751
- ABCA1 (ATP binding cassette subfamily A member 1): PMID 22917468, 23415872, 21781119, 22739758, 22931352, 20554919
- BCL2 (BCL2 apoptosis regulator): PMID 23843790, 21532751, 23362211, 20060418, 22227066, 24761910
- PRL (prolactin): PMID 23213684, 23050448, 20364590, 22399233, 23220561, 24211351
- TSC1 (TSC complex subunit 1): PMID 21610327, 20460704, 20306121, 23414320, 22219179, 22864686
- CBL (Cbl proto-oncogene): PMID 21461045, 22440466, 22301832, 21946955, 21946955, 21382219
- MMP2 (matrix metallopeptidase 2): PMID 21827449, 23621233, 23568763, 23013480, 20553187, 20553187
- ESR1 (estrogen receptor 1): PMID 22854699, 20173308, 20484547, 22977438, 20381596, 23843790
- CSN2 (casein beta): PMID 23084642, 21654164, 23872960, 22962258, 20921276, 21521547
- KRIT1 (KRIT1 ankyrin repeat containing): PMID 23274118, 24473144, 23766238, 21830125, 22855915, 22125674
- PPARG (peroxisome proliferator activated receptor gamma): PMID 24361872, 21827449, 19924815, 21671856, 19948157, 19775880
- CD44 (CD44 molecule (IN blood group)): PMID 22484470, 24297371, 22219179, 20661826, 21677151
- MAPK3 (mitogen-activated protein kinase 3): PMID 22296272, 22978107, 23255485, 22407817, 21161820, 24608673
- CYP2B6 (cytochrome P450 family 2 subfamily B member 6): PMID 23695494, 21062474, 23129550, 22112954, 20453869, 24560623
- IGF1 (insulin like growth factor 1): PMID 21467133, 23907774, 23907774, 23776073, 22443950, 22443950
- LEP (leptin): PMID 20142790, 22191384, 21557739, 20482839, 22986217, 22082067
- TAOK1 (TAO kinase 1): PMID 20850430, 23469956, 23415872, 21515354, 21945666, 21671066
- POLD4 (DNA polymerase delta 4, accessory subunit): PMID 20850430, 23415872, 20056127, 20933077, 22397994, 22407817
- PRDX2 (peroxiredoxin 2): PMID 22296272, 20607366, 19544374, 20233211, 24987433
- IL10 (interleukin 10): PMID 21389602, 22399524, 21945492, 23949608, 20142789
- DDR2 (discoidin domain receptor tyrosine kinase 2): PMID 23790899, 22196526, 22920265, 22920265, 24324516, 22387535
- CASP3 (caspase 3): PMID 23362211, 23362211, 22357205, 23909732, 23741384, 22452992
- ESR2 (estrogen receptor 2): PMID 20164315, 20420908, 23297501, 20110282, 22729816, 21695893
- TP53 (tumor protein p53): PMID 23344026, 22200028, 20060418, 21833626, 21833626, 20554748
- IL6 (interleukin 6): PMID 22440466, 22978480, 20605499, 21946955, 21946955, 24062607
- HEBP1 (heme binding protein 1): PMID 21781119, 20837051, 24810766, 23291378, 23239252, 20362658
- AKR1B1 (aldo-keto reductase family 1 member B): PMID 20803118, 23872207, 23136625, 22200028, 20503397, 23363377
- EREG (epiregulin): PMID 22366740, 20505512, 20505512, 20420908, 20420908, 21092366
- PTEN (phosphatase and tensin homolog): PMID 20673057, 24224124, 20177775, 23645249, 24053672
- INS (insulin): PMID 23110148, 22191384, 20581723, 22858192, 21197412, 19706207
- RUNX2 (RUNX family transcription factor 2): PMID 22536432, 22397994, 22397994, 22412975, 22951392
- SHBG (sex hormone binding globulin): PMID 20577121, 19524224, 20942896, 21310599, 23998910, 24533060
- CYP2C8 (cytochrome P450 family 2 subfamily C member 8): PMID 23075937, 21438753, 21438753, 24743933, 24743933, 19952760
- NR4A1 (nuclear receptor subfamily 4 group A member 1): PMID 23659444, 22907507, 22393950, 20571498, 24274352
- CEACAM1 (CEA cell adhesion molecule 1): PMID 20452475, 21320782, 20302977, 20438320, 21472275, 21958941
- MMP9 (matrix metallopeptidase 9): PMID 21354484, 23568763, 22798715, 22407817, 22407817, 24248634
- PR@: PMID 22631686, 22907507, 22393950, 23065723, 23189742
- TNF (tumor necrosis factor): PMID 20829041, 21069546, 22296272, 20605499, 20605499, 21946955
- GCK (glucokinase): PMID 20870924, 23909724, 21058191, 23874588, 22268969, 21988617
- GINS1 (GINS complex subunit 1): PMID 20397699, 21382219, 22082067, 21565896, 21624329, 23645249
- SELE (selectin E): PMID 23203140, 22066752, 20187999, 22855915, 20016245, 20016245
- LDHA (lactate dehydrogenase A): PMID 20336028, 21637922, 22922702, 23800022, 21103813, 22717376
- HMOX1 (heme oxygenase 1): PMID 23265491, 21781119, 21671066, 22419384, 23291378, 23239252
- ACKR5 (atypical chemokine receptor 5): PMID 22864686, 23587398, 23291378, 23291378, 22125674, 22399524
- BRD2 (bromodomain containing 2): PMID 23312487, 23998910, 21035280, 23050448, 23105910
- EGF (epidermal growth factor): PMID 22211813, 23075937, 22846663, 20444693, 20138837, 22407817
- AURKB (aurora kinase B): PMID 21177485, 23300870, 21684132, 24669186, 22814678, 23624826
- ERBB2 (erb-b2 receptor tyrosine kinase 2): PMID 22211813, 24054487, 20870914, 22968785, 21160418, 20934335
- IRF6 (interferon regulatory factor 6): PMID 19410411, 22573480, 21147093, 24491678, 21726914, 22387535
- PNPLA3 (patatin like domain 3, 1-acylglycerol-3-phosphate O-acyltransferase): PMID 20142790, 21557739, 22986217, 22155228, 23725111, 20732799
- APEX1 (apurinic/apyrimidinic endodeoxyribonuclease 1): PMID 24156246, 21605661, 20309614, 21325978, 22997517, 23347380
- CASP9 (caspase 9): PMID 22227066, 22457823, 22926545, 21958026, 23867903, 22914566
- SLC2A4 (solute carrier family 2 member 4): PMID 21280205, 20806284, 19775880, 23763311, 23924732
- BEST1 (bestrophin 1): PMID 21295742, 23741966, 21437561, 21658942, 24062607
